# Regulated proteolysis of p75NTR

Organism: Homo sapiens
Source: miEAA, miRPathDB Reactome mature

microRNAs (5):
hsa-miR-145-5p hsa-miR-146a-5p hsa-miR-146b-5p hsa-miR-363-5p hsa-miR-6745
